# atrial fibrillation

Organism: Danio rerio
Source: Alliance of Genome Resources disease annotations
Evidence codes: IEA electronic annotation; TAS traceable author statement

A heart conduction disease that is characterized by uncoordinated electrical activity in the heart's upper chambers (the atria), which causes the heartbeat to become fast and irregular and has symptoms palpitations, weakness, fatigue, lightheadedness, dizziness, confusion, shortness of breath and chest pain.

Associated genes (65):
- ace (angiotensin I converting enzyme (peptidyl-dipeptidase A) 1): implicated via orthology, IEA based on ACE (Hsa)
- agt (angiotensinogen): implicated via orthology, IEA based on AGT (Hsa)
- agtr1a (angiotensin II receptor, type 1a): marker via orthology, IEA based on AGTR1 (Hsa)
- agtr1b (angiotensin II receptor, type 1b): marker via orthology, IEA based on AGTR1 (Hsa)
- agxt2 (alanine--glyoxylate aminotransferase 2): implicated via orthology, IEA based on AGXT2 (Hsa)
- ank2a (ankyrin 2a, neuronal): implicated via orthology, IEA based on ANK2 (Hsa)
- ank2b (ankyrin 2b, neuronal): implicated via orthology, IEA based on ANK2 (Hsa)
- apcs (amyloid P component, serum): marker via orthology, IEA based on CRP (Hsa)
- apln (apelin): marker via orthology, IEA based on APLN (Hsa)
- cand2 (cullin associated and neddylation dissociated 2 (putative)): implicated via orthology, IEA based on CAND2 (Hsa)
- cd36 (CD36 molecule (CD36 blood group)): marker via orthology, IEA based on CD36 (Hsa)
- cd40 (CD40 molecule, TNF receptor superfamily member 5): marker via orthology, IEA based on CD40 (Hsa)
- cdkn1a (cyclin dependent kinase inhibitor 1A): marker via orthology, IEA based on CDKN1A (Hsa)
- crp3 (C-reactive protein 3): marker via orthology, IEA based on CRP (Hsa)
- crp4 (C-reactive protein 4): marker via orthology, IEA based on CRP (Hsa)
- crp5 (c-reactive protein, pentraxin-related 5): marker via orthology, IEA based on CRP (Hsa)
- crp6 (C-reactive protein 6): marker via orthology, IEA based on CRP (Hsa)
- crp7 (C-reactive protein 7): marker via orthology, IEA based on CRP (Hsa)
- cxcl8b.3 (C-X-C motif chemokine ligand 8b, tandem duplicate 3): marker via orthology, IEA based on PPBP (Hsa)
- edn1 (endothelin 1): marker via orthology, IEA based on EDN1 (Hsa)
- flt1 (fms related receptor tyrosine kinase 1): marker via orthology, IEA based on FLT1 (Hsa)
- gata5 (GATA binding protein 5): implicated via orthology, IEA based on GATA5 (Hsa)
- gja1a (gap junction protein alpha 1a): marker via orthology, IEA based on GJA1 (Hsa)
- gja1b (gap junction protein alpha 1b): marker via orthology, IEA based on GJA1 (Hsa), Gja1 (Rno)
- gja5a (gap junction protein, alpha 5a): marker via orthology, IEA based on GJA5 (Hsa)
- gja5b (gap junction protein, alpha 5b): marker via orthology, IEA based on GJA5 (Hsa)
- gpx3 (glutathione peroxidase 3): marker via orthology, IEA based on GPX3 (Hsa)
- gsna (gelsolin a): implicated via orthology, IEA based on GSN (Hsa)
- gsnb (gelsolin b): implicated via orthology, IEA based on GSN (Hsa)
- hgfa (hepatocyte growth factor a): marker via orthology, IEA based on HGF (Hsa)
- hgfb (hepatocyte growth factor b): marker via orthology, IEA based on HGF (Hsa)
- hif1aa (hypoxia inducible factor 1 subunit alpha a): marker via orthology, IEA based on HIF1A (Hsa)
- hif1ab (hypoxia inducible factor 1 subunit alpha b): marker via orthology, IEA based on HIF1A (Hsa)
- il6 (interleukin 6 (interferon, beta 2)): marker via orthology, IEA based on IL6 (Hsa)
- isl1a (ISL LIM homeobox 1a): implicated via orthology, IEA based on ISL1 (Hsa)
- isl1b (ISL LIM homeobox 1b): implicated via orthology, IEA based on ISL1 (Hsa)
- itgam.2 (integrin, alpha M (complement component 3 receptor 3 subunit), tandem duplicate 2): marker via orthology, IEA based on ITGAM (Hsa)
- kcnj2a (potassium inwardly rectifying channel subfamily J member 2a): marker via orthology, IEA based on KCNJ2 (Hsa)
- kcnj2b (potassium inwardly rectifying channel subfamily J member 2b): marker via orthology, IEA based on KCNJ2 (Hsa)
- kcnj5 (potassium inwardly rectifying channel subfamily J member 5): implicated via orthology, IEA based on KCNJ5 (Hsa)
- kcnq1.1 (potassium voltage-gated channel subfamily Q member 1, tandem duplicate 1): implicated via orthology, IEA based on KCNQ1 (Hsa)
- kcnq1.2 (potassium voltage-gated channel, KQT-like subfamily, member 1.2): implicated via orthology, IEA based on KCNQ1 (Hsa)
- mmp2 (matrix metallopeptidase 2): marker via orthology, IEA based on MMP2 (Hsa)
- mmp30 (matrix metallopeptidase 30): implicated via orthology, IEA based on MMP3 (Hsa)
- mmp9 (matrix metallopeptidase 9): marker via orthology, IEA based on MMP9 (Hsa)
- ptgir (prostaglandin I2 receptor): marker via orthology, IEA based on PTGIR (Hsa)
- pth1a (parathyroid hormone 1a): marker via orthology, IEA based on PTH (Hsa)
- pth1b (parathyroid hormone 1b): marker via orthology, IEA based on PTH (Hsa)
- rbm20 (RNA binding motif protein 20): implicated via orthology, IEA based on Rbm20 (Mmu)
- ren (renin): marker via orthology, IEA based on REN (Hsa)
- robo1 (roundabout, axon guidance receptor, homolog 1 (Drosophila)): marker via orthology, IEA based on ROBO1 (Hsa)
- serpine1 (serpin peptidase inhibitor, clade E (nexin, plasminogen activator inhibitor type 1), member 1): marker via orthology, IEA based on SERPINE1 (Hsa)
- slc8a1a (solute carrier family 8 member 1a): implicated, TAS (tc318d) PMID:34287836
- slit2 (slit homolog 2 (Drosophila)): marker via orthology, IEA based on SLIT2 (Hsa)
- sod1 (superoxide dismutase 1, soluble): marker via orthology, IEA based on SOD1 (Hsa)
- tcf21 (transcription factor 21): implicated via orthology, IEA based on TCF21 (Hsa)
- tgfb1a (transforming growth factor, beta 1a): marker via orthology, IEA based on TGFB1 (Hsa)
- tgfb1b (transforming growth factor, beta 1b): marker via orthology, IEA based on TGFB1 (Hsa)
- tlr2 (toll-like receptor 2): marker via orthology, IEA based on TLR2 (Hsa)
- tnfa (tumor necrosis factor a (TNF superfamily, member 2)): marker via orthology, IEA based on TNF (Hsa)
- tnfb (tumor necrosis factor b (TNF superfamily, member 2)): marker via orthology, IEA based on TNF (Hsa)
- ttn.2 (titin, tandem duplicate 2): implicated, TAS (sfc9) PMID:30333491
- vegfaa (vascular endothelial growth factor Aa): marker via orthology, IEA based on VEGFA (Hsa)
- vegfab (vascular endothelial growth factor Ab): marker via orthology, IEA based on VEGFA (Hsa)
- vwf (von Willebrand factor): implicated via orthology, IEA based on VWF (Hsa)

Further genes annotated to more specific terms (14):
- scn3b (sodium channel, voltage-gated, type III, beta)
- nppa (natriuretic peptide A)
- zfhx3b (zinc finger homeobox 3b)
- scn5lab (sodium channel, voltage gated, type V-like, alpha b)
- myl4 (myosin, light chain 4, alkali; atrial, embryonic)
- si:ch211-225p5.8 (si:ch211-225p5.8)
- cmlc1 (cardiac myosin light chain-1)
- scn2b (sodium channel, voltage-gated, type II, beta)
- zfhx3a (zinc finger homeobox 3a)
- abcc9 (ATP binding cassette subfamily C member 9)
- scn1ba (sodium channel, voltage-gated, type I, beta a)
- nkx2.7 (NK2 transcription factor related 7)
- nup155 (nucleoporin 155)
- scn1bb (sodium channel, voltage-gated, type I, beta b)

Identifier: DOID:0060224
Synonyms: A-fib; AFib; atrial fibrillations; auricular fibrillation; auricular fibrillations; persistent atrial fibrillation
Parent terms: is a heart conduction disease; is a Cardiac Arrhythmias
Child terms with annotated genes: familial atrial fibrillation (21)
